PMC9932980-Table1.XLSX-Sheet1-PIK3CA PIK3CA
Homo sapiens, Enrichr library Rummagene kinases

Study: PMC9932980
Set type: gene sets mined from supplementary tables of open-access papers
Resource: https://rummagene.com/

Genes (148):
C3, TLR8, VDAC3, MYL6B, NCF2, HDAC5, GAPDH, AGER, FCGR1A, AQP9, HAT1, PIK3R3, FPR1, MTOR, ACTR3, NCF1, PIK3CD, HDAC1, LCN2, CASP4, MAP3K7, ALDOA, AKT1, ACTB, VDAC2,
IL10RA, FCGR2A, IRAK4, CASP5, SYK, CLEC7A, ANXA1, CR1L, RELA, MPO, VWF, DEK, MAP2K2, NCF4, FCGR1BP, TLR2, NCF1C, HSPA1L, CAT, RIPK1, PLCG2, PIK3R1, TLR7, RAF1, CORO1A,
CLEC6A, RAC2, H2AC4, RAC1, HDAC4, PGK1, CLCN3, H2BC11, HDAC6, CYBA, PPIF, IL10RB, ELANE, HSPA1A, LDHB, ARPC1B, C5AR1, PRKCB, ITGAM, MMP9, CASP1, HDAC7, ITGAL, PRKCA, TKT,
CYBB, HDAC2, TNF, CSF3, SIGLEC14, MSN, ACTA2, PRKCG, ITGA2B, TALDO1, SELPLG, SRC, H2AC8, CSF1, PIK3CB, FGB, SELP, SERPINB1, HDAC8, HDAC10, HDAC9, UBA52, SIGLEC5, RIPK3, NCF1B,
ACTG1, GPI, LYZ, VDAC1, PIK3R2, PADI4, RETN, GSDMD, ITGB3, CLCN4, MAPK3, GSN, CR1, ITGB2, AKT2, CAMP, PPIA, MAP2K1, HDAC3, CLCN5, HMGB1, PIK3R5, ACTN1, TPI1, PRDX2,
ATG7, MAPK1, CTSG, FGG, AKT3, GP1BA, ACTN4, CAPZA1, ENO1, HSPA8, CTSC, FGA, NFKB1, TLR4, H2BC1, C5, CSF2, PFN1, LTF, ANXA3, HDAC11, PLCG1, LDHA
